Organism: Mus musculus
Source: Alliance of Genome Resources disease annotations
Evidence codes: IEA electronic annotation; TAS traceable author statement

Associated genes (33):
- Rbbp4 (retinoblastoma binding protein 4, chromatin remodeling factor): implicated via orthology, IEA based on Caf1-55 (Dme)
- Rbbp7 (retinoblastoma binding protein 7, chromatin remodeling factor): implicated via orthology, IEA based on Caf1-55 (Dme), RBBP7 (Hsa)
- Cdc42bpg (CDC42 binding protein kinase gamma): implicated via orthology, IEA based on gek (Dme)
- Sycp3 (synaptonemal complex protein 3): implicated, TAS (Sycp3<tm1Hoog>) PMID:10678170
- Ptprf (protein tyrosine phosphatase receptor type F): implicated via orthology, IEA based on Lar (Dme)
- Ndst2 (N-deacetylase/N-sulfotransferase (heparan glucosaminyl) 2): implicated via orthology, IEA based on sfl (Dme)
- Ndst1 (N-deacetylase/N-sulfotransferase (heparan glucosaminyl) 1): implicated via orthology, IEA based on sfl (Dme)
- Ptprs (protein tyrosine phosphatase receptor type S): implicated via orthology, IEA based on Lar (Dme)
- Isyna1 (myo-inositol 1-phosphate synthase A1): implicated via orthology, IEA based on Inos (Dme)
- Ube2g1 (ubiquitin-conjugating enzyme E2G 1): implicated via orthology, IEA based on CDC34 (Sce)
- Cdc34 (cell division cycle 34): implicated via orthology, IEA based on CDC34 (Sce)
- Cdc42bpa (CDC42 binding protein kinase alpha): implicated via orthology, IEA based on gek (Dme)
- Ndst3 (N-deacetylase/N-sulfotransferase (heparan glucosaminyl) 3): implicated via orthology, IEA based on sfl (Dme)
- Yipf5 (Yip1 domain family, member 5): implicated via orthology, IEA based on Yip1d1 (Dme)
- Esrra (estrogen related receptor, alpha): implicated via orthology, IEA based on ERR (Dme)
- Ptprd (protein tyrosine phosphatase receptor type D): implicated via orthology, IEA based on Lar (Dme)
- Cldn2 (claudin 2): implicated via orthology, IEA based on CLDN2 (Hsa)
- Yipf7 (Yip1 domain family, member 7): implicated via orthology, IEA based on Yip1d1 (Dme)
- Ndst4 (N-deacetylase/N-sulfotransferase (heparin glucosaminyl) 4): implicated via orthology, IEA based on sfl (Dme)
- Ube2r2 (ubiquitin-conjugating enzyme E2R 2): implicated via orthology, IEA based on CDC34 (Sce)
- Cdc42bpb (CDC42 binding protein kinase beta): implicated via orthology, IEA based on gek (Dme)
- Tdrkh (tudor and KH domain containing protein): implicated via orthology, IEA based on papi (Dme)
- Brdt (bromodomain, testis-specific): implicated via orthology, IEA based on BRDT (Hsa) | marker via orthology, IEA based on BRDT (Hsa)
- Esrrg (estrogen-related receptor gamma): implicated via orthology, IEA based on ERR (Dme)
- Gopc (golgi associated PDZ and coiled-coil motif containing): implicated, TAS (Gopc<tm1.1Tno>) PMID:12149515
- Cdc34b (cell division cycle 34B): implicated via orthology, IEA based on CDC34 (Sce)
- Scaper (S phase cyclin A-associated protein in the ER): implicated via orthology, IEA based on ssp3 (Dme)
- Bscl2 (BSCL2 lipid droplet biogenesis associated, seipin): implicated via orthology, IEA based on Bscl2 (Rno)
- Ercc1 (excision repair cross-complementing rodent repair deficiency, complementation group 1): implicated via orthology, IEA based on ERCC1 (Hsa)
- Snrpa1 (small nuclear ribonucleoprotein polypeptide A'): implicated via orthology, IEA based on U2A (Dme)
- Esrrb (estrogen related receptor, beta): implicated via orthology, IEA based on ERR (Dme)
- Zfp622 (zinc finger protein 622): implicated via orthology, IEA based on CG6769 (Dme)
- Dmrt2 (doublesex and mab-3 related transcription factor 2): implicated via orthology, IEA based on dmrt11E (Dme)

Further genes annotated to more specific terms (91):
- Gm2012 (predicted gene 2012)
- Gm28961 (predicted gene 28961)
- Gm21209 (predicted gene, 21209)
- Gm20843 (predicted gene, 20843)
- Gm28891 (predicted gene 28891)
- Gm21518 (predicted gene, 21518)
- Gm28576 (predicted gene 28576)
- Srsf6 (serine and arginine-rich splicing factor 6)
- Gm10058 (predicted gene 10058)
- Xlr (X-linked lymphocyte-regulated)
- Gm31571 (predicted gene, 31571)
- Gm21996 (predicted gene 21996)
- Gm21488 (predicted gene, 21488)
- 1700040F15Rik (RIKEN cDNA 1700040F15 gene)
- Gm29276 (predicted gene 29276)
- Gm20792 (predicted gene, 20792)
- Syce1 (synaptonemal complex central element protein 1)
- Gm10488 (predicted gene 10488)
- Gm21739 (predicted gene, 21739)
- Xrcc2 (X-ray repair complementing 2)
- Gm10487 (predicted gene 10487)
- 4930447C04Rik (RIKEN cDNA 4930447C04 gene)
- Gm5935 (predicted gene 5935)
- Slc26a8 (solute carrier family 26, member 8)
- Gm21865 (predicted gene, 21865)
- Gm5168 (predicted gene 5168)
- Gm20937 (predicted gene, 20937)
- Gm21095 (predicted gene, 21095)
- Gm10230 (predicted gene 10230)
- Gm20736 (predicted gene, 20736)
- Gm1993 (predicted gene 1993)
- Gm21858 (predicted gene, 21858)
- Gm5934 (predicted gene 5934)
- Gm28827 (predicted gene 28827)
- Gm28102 (predicted gene 28102)
- Terb2 (telomere repeat binding bouquet formation protein 2)
- Gm14632 (predicted gene 14632)
- Gm4297 (predicted gene 4297)
- Meiob (meiosis specific with OB domains)
- Sly (Sycp3 like Y-linked)
- Gm21760 (predicted gene, 21760)
- Rnf212 (ring finger protein 212)
- Gm21173 (predicted gene, 21173)
- Gm21256 (predicted gene, 21256)
- Gm28510 (predicted gene 28510)
- Gm10096 (predicted gene 10096)
- Gm21094 (predicted gene, 21094)
- Gm28998 (predicted gene 28998)
- Gm28870 (predicted gene 28870)
- Gm773 (predicted gene 773)
- Gm35134 (predicted gene, 35134)
- Gm21117 (predicted gene, 21117)
- Gm28897 (predicted gene 28897)
- Gm21861 (predicted gene, 21861)
- Slx (Sycp3 like X-linked)
- Gm21258 (predicted gene, 21258)
- Gm20888 (predicted gene, 20888)
- Terb1 (telomere repeat binding bouquet formation protein 1)
- Gm28553 (predicted gene 28553)
- Gm2030 (predicted gene 2030)
- Gm4836 (predicted gene 4836)
- Gm20824 (predicted gene, 20824)
- Gm29554 (predicted gene 29554)
- Gm6121 (predicted gene 6121)
- Gm28919 (predicted gene 28919)
- Gm29866 (predicted gene, 29866)
- Gm29582 (predicted gene 29582)
- Gm21294 (predicted gene, 21294)
- Gm20817 (predicted gene, 20817)
- Zmynd15 (zinc finger, MYND-type containing 15)
- Gm20890 (predicted gene, 20890)
- Adgrg2 (adhesion G protein-coupled receptor G2)
- Cftr (CF transmembrane conductance regulator)
- M1ap (meiosis 1 associated protein)
- Gm29110 (predicted gene 29110)
- Tex14 (testis expressed gene 14 intercellular bridge forming factor)
- Gm30737 (predicted gene, 30737)
- Gm20838 (predicted gene, 20838)
- Gm5169 (predicted gene 5169)
- Gm14525 (predicted gene 14525)
- Tex11 (testis expressed gene 11)
- 3830403N18Rik (RIKEN cDNA 3830403N18 gene)
- Stag3 (STAG3 cohesin complex component)
- 1700013H16Rik (RIKEN cDNA 1700013H16 gene)
- Gm20911 (predicted gene, 20911)
- Gm20820 (predicted gene, 20820)
- Gm14819 (predicted gene 14819)
- Gm10486 (predicted gene 10486)
- Gm29564 (predicted gene 29564)
- Gm10147 (predicted gene 10147)
- Gm21497 (predicted gene, 21497)

Disease: azoospermia
A male infertility disease characterized by the absence of any measurable level of sperm in semen.
Identifier: DOID:14227
Parent terms: is a male infertility
Child terms with annotated genes: spermatogenic failure 3 (2); spermatogenic failure 15 (1); spermatogenic failure 4 (76); spermatogenic failure 22 (1); spermatogenic failure 14 (1); spermatogenic failure 23 (1); X-linked spermatogenic failure 2 (1); congenital bilateral absence of vas deferens (2); spermatogenic failure 48 (1); spermatogenic failure 52 (1); spermatogenic failure 50 (1); spermatogenic failure 61 (1); spermatogenic failure 62 (1); spermatogenic failure 60 (1); spermatogenic failure 59 (1)
